Organism: Candida dubliniensis CD36
Source: Gene Ontology annotations
Aspect: cellular component
Evidence codes: IEA electronic annotation

Genes annotated directly (2):
- LAT1 (dihydrolipoyllysine-residue acetyltransferase): part of, IEA
- PDX1 (Pdx1p): part of, IEA

GO term: pyruvate dehydrogenase complex
A multi-enzyme complex that catalyzes the oxidative decarboxylation of pyruvate to form acetyl-CoA. The complex comprises multiple copies of three enzymes referred to as E1, E2 and E3: pyruvate dehydrogenase (E1, which may be a homodimer or a heterotetramer of two alpha and two beta subunits, depending on species), dihydrolipoamide S-acetyltransferase (E2), and dihydrolipoamide dehydrogenase (E3). Additional proteins may also be present.
Identifier: GO:0045254
Synonyms: pyruvate dehydrogenase complex (lipoamide)
Parent terms: is a alpha-ketoacid dehydrogenase complex; is a acetyltransferase complex
